Organism: Homo sapiens
Source: Enrichr library TISSUES Curated 2025
Set type: genes or proteins expressed in a tissue or cell type
Resource: https://tissues.jensenlab.org/Search

Genes (439):
ABCA13, ABCA7, ACSM6, ADA, ADA2, ADAMTS17, ADAT2, ADGRE1, ADGRG5, ADORA2A, ADPRH, ADPRM, AGAP2, AIRE, AKIRIN1, AKT2, ALKBH3, ALKBH7, AMZ2, ANGPTL4, ANO9, ANP32E, ANXA6, APBB1IP, APCDD1,
APIP, ARFGAP1, ARGLU1, ARL5A, ASCC2, ASCC3, ATAD3B, ATG10, ATG2A, ATG2B, ATP2A1, ATP5MF, ATP5MG, ATP5PD, B3GNT7, BCL11B, BEX2, BIRC2, BLOC1S6, BMP5, BTAF1, BTN3A2, BUD31, CALCOCO2, CAMK4,
CASP10, CASP4, CASP8, CCAR1, CCDC159, CCL25, CCL27, CCM2, CCND3, CCNF, CCR2, CCR8, CCT4, CD163L1, CD164, CD1E, CD27, CD3E, CD4, CD5, CD99L2, CDIPT, CDK7, CDKN2D, CEP76,
CFAP298, CHD3, CHEK1, CHRNA1, CHRNA3, CIZ1, CKAP2L, CLIC1, COIL, COLQ, COMMD3-BMI1, COPS7A, CORO1A, CRYGS, CRYZL1, CSRNP3, CTSV, CUL9, CUX1, CXCL12, CXCR3, CYP2U1, CYREN, DAAM1, DCAF7,
DCST2, DDR2, DDX43, DDX52, DEF8, DENND1C, DHX35, DIP2A, DMAC1, DNASE1L2, DNTT, DNTTIP1, DNTTIP2, DOCK7, DRG2, E2F8, EDEM1, EFHD1, EIF5AL1, ENTREP1, EOGT, ERG, ESCO2, ESYT2, ETV7,
EXOSC10, F2RL2, FBP1, FBXL12, FBXO3, FCHO1, FCSK, FERMT3, FKBP3, FKBP4, FKBP5, FLII, FOXN1, FXR1, FYTTD1, GABARAPL1, GALT, GBP2, GDNF, GET4, GFPT2, GINS4, GNA13, GNGT2, GPA33,
GPR132, GPR183, GRAP2, GRB2, GTPBP8, GZMK, H1-3, H3C7, HAL, HBA1, HBA2, HID1, HLA-DPA1, HMCN2, HMMR, HNRNPD, HSD17B12, ICOS, IFT74, IFT80, IGFALS, IKBKB, IKZF1, IKZF3, IL18R1,
IL21R, IL33R, IL38, IL4R, ILF2, IMPA1, INPP5K, IRAG2, ITGB5, ITIH1, ITK, ITM2A, JARID2, JPT1, KCNA3, KCNAB1, KCNJ5, KIAA0040, KIF20B, KLHL6, KLRG2, KMT2C, KMT5A, KRT71, LEF1,
LENG1, LETM1, LIN9, LIPC, LMF2, LPAR6, LRCH3, LRIG1, LY75-CD302, LYSMD4, MACROD2, MAEA, MAGOHB, MARS1, MAST4, MAU2, MAX, MCM10, METRNL, METTL21A, MIEF2, MMP19, MPP3, MROH1, MRPL14,
MRPS16, MRTFB, MTX2, MUC15, MXD3, MYBL2, MYBPC1, MZB1, NADSYN1, NAP1L1, NAP1L2, NDUFA2, NEDD1, NEDD9, NEMF, NEURL3, NFKB2, NGFR, NHEJ1, NIN, NKIRAS2, NLRC4, NLRP6, NT5C2, ODF2L,
OR56B1, ORC3, OSBPL11, PARP15, PARP4, PARPBP, PAX1, PDCD7, PDE7A, PDRG1, PELI1, PERP, PFDN1, PFDN5, PFKM, PGM2, PHF6, PIGA, PITRM1, PKN1, PLA2G2F, PLCG1, PLK4, PLP2, PLPP6,
PLSCR4, PMEPA1, PNKD, PNN, PNPO, POP5, POU2F1, PPM1M, PPP1R12C, PPP1R18, PPP1R9B, PQBP1, PRDM15, PRELID3A, PRICKLE3, PROB1, PRORP, PRSS16, PRXL2B, PSMB7, PSME3, PTCRA, PTMA, PTP4A2, PTPRCAP,
PTTG1, PTTG1IP, RAB29, RAB37, RABGGTA, RAD17, RAG2, RALB, RBM38, RBM6, RGS1, RLIM, RMDN1, RNF111, RNF207, RNPS1, RPE, RPL15, RPL32, RPL36, RPL38, RPL7, RPLP2, RPS11, RPS17,
RPS20, RPS24, RRN3, RSL24D1, RUBCN, RUFY4, RWDD3, SAMSN1, SCAI, SCML4, SEC24C, SFI1, SHLD1, SIGLEC1, SIGLEC10, SIMC1, SIVA1, SKA1, SLA2, SLC16A10, SLC17A8, SLC19A1, SLC1A5, SLC38A10, SLC46A2,
SLC6A20, SLMAP, SMPD4, SNTB1, SNX20, SOX7, SPC24, SPIB, SPIDR, SPNS1, SRP68, SRPRA, SRSF5, SRSF8, ST6GAL1, STAG2, STARD9, STAU2, STK16, SYNE4, TCF7, TCF7L2, TCOF1, TCP11L2, TESPA1,
TFDP2, TGOLN2, THAP6, THEMIS, THEMIS2, THUMPD2, TLR3, TMEM138, TMEM184B, TMEM63B, TMEM91, TMLHE, TMPO, TMSB10, TNFRSF18, TNFSF11, TP53INP1, TPGS1, TRAF3, TRAF5, TRAIP, TRAM1, TREX1, TRIM21, TUT4,
TXNRD1, UBAP2L, UBE2F, UBE2L6, UGDH, UHRF1, UMODL1, USB1, UVSSA, VDAC1, VMAC, VPS26C, VTCN1, VTI1A, WDR90, WEE2, WHAMM, WNT10A, XAF1, YWHAB, YY1AP1, ZACN, ZC3H14, ZDHHC3, ZFP62,
ZFYVE27, ZFYVE28, ZKSCAN2, ZMAT5, ZNF135, ZNF140, ZNF175, ZNF304, ZNF615, ZNF620, ZNF675, ZNF823, ZNF839, ZSCAN30

Set: THYMUS
